Organism: Danio rerio
Source: FishEnrichr library GO Biological Process 2018
Set type: genes annotated to a Gene Ontology biological process

Genes (13):
twf1b, kank1b, kank4, tmsb2, tmsb1, kank3, kank2, si:ch211-175f11, twf2b, kank1a, tmsb4x, twf2, tmsb

Gene list: negative regulation of actin filament polymerization (GO:0030837)
